IL-1 family/FGF family
Homo sapiens, Harmonizome dataset InterPro Predicted Protein Domain Annotations

Link: https://www.ebi.ac.uk/interpro/entry/IPR028142
Set type: protein domain
Association: protein-protein domain associations by sequence similarity to domain signatures
Measurement: association by computational motif search

Genes (23):
- FGF1 (fibroblast growth factor 1)
- FGF10 (fibroblast growth factor 10)
- FGF11 (fibroblast growth factor 11)
- FGF12 (fibroblast growth factor 12)
- FGF13 (fibroblast growth factor 13)
- FGF14 (fibroblast growth factor 14)
- FGF16 (fibroblast growth factor 16)
- FGF17 (fibroblast growth factor 17)
- FGF18 (fibroblast growth factor 18)
- FGF19 (fibroblast growth factor 19)
- FGF2 (fibroblast growth factor 2)
- FGF20 (fibroblast growth factor 20)
- FGF21 (fibroblast growth factor 21)
- FGF22 (fibroblast growth factor 22)
- FGF23 (fibroblast growth factor 23)
- FGF3 (fibroblast growth factor 3)
- FGF4 (fibroblast growth factor 4)
- FGF5 (fibroblast growth factor 5)
- FGF6 (fibroblast growth factor 6)
- FGF7 (fibroblast growth factor 7)
- FGF8 (fibroblast growth factor 8)
- FGF9 (fibroblast growth factor 9)
- IL1B (interleukin 1 beta)
